Organism: Homo sapiens
Source: Enrichr library Rummagene signatures
Set type: gene sets mined from supplementary tables of open-access papers
Resource: https://rummagene.com/

Labelled up (1529):
EMP2, GCLM, WDR62, ASB13, TNPO1, FDPS, TIMM10, EHD1, KPNB1, HSP90AA4P, AURKB, XPO1, FDX1, FAT1, WAPL, DUT, CCT3, NUDT1, CCDC85B, CAV1, SBF2, SLC27A2, PLPBP, CEP55, CSTF1,
POLD1, PLSCR1, CDC6, PSMB2, VRK1, GINS4, ITPRID2, TBPL1, RITA1, RBM28, ARL6IP1, PLAC1, KPNA2, PRPF4, SRSF2, ODF2, CNOT7, BCLAF1, RPP30, EMC9, TTC27, TMEM35B, CREBL2, CA12, CROT,
CBX5, ENDOD1, NUSAP1, ARG2, NUP153, DEK, IDE, CYCS, COIL, TYMS, GPSM2, SMC1A, SLIRP, ZNF107, LSM4, TEAD4, TPRKB, MSMO1, RPA3, PEA15, TOP2A, ELF1, VDAC3, AHCYL1, MRPL42,
VEGFA, SLC25A5, AEN, CSPG5, ITGB3BP, KIF20B, CCT7, LAMA3, GTF3A, DNMT3B, IL17RB, SLC47A2, TIPIN, THYN1, PROS1, SHMT1, ANAPC5, PPID, EIF3J, MTREX, RXYLT1, XPO6, RRP1B, ICMT, ERAL1,
ZPR1, METTL13, PSMD14, ALG5, BCL2, FLAD1, SF3A3, DNAJA3, TATDN2, TUBA1A, PDHX, TFPI2, NCBP1, BYSL, TNFSF10, UNC119, NXPH3, HINT1, KRT13, POLD2, DNAAF1, CDK4, CCND1, SEH1L, STIP1,
SNRPB, BOLA2, ADCY1, TTLL4, RIDA, STOML2, OIP5, PFAS, CYB5B, PSMA3, AGR2, CMC2, ABCF2-H2BK1, RUBCNL, SYK, SRSF7, MAST2, ADI1, CALM3, LAGE3, ZNF267, TNIP1, HSPB8, CAPN15, NIT2,
CDV3, PRIM2, LYPLA1, WDR43, EIF1AX, PES1, CAND1, PNP, APOBEC3D, PSIP1, ATF5, TIMM8B, PHLDA1, FASTKD2, BUB3, TUBD1, MRPL15, DCLRE1B, PCLAF, TRMT1, SQLE, UTP18, ARL3, DSN1, BMAL2,
SLC35B1, NAT2, HACD3, MRPS17, H2AZ1, PAPOLA, ATAD2, CDKN2C, SDC2, MTPAP, EEF1AKMT3, LRRFIP2, PARM1, NPY1R, PAICS, CALR, CSNK2A3, BRIP1, CHCHD3, NUFIP1, PTBP1, DNMT1, NPM1, NF2, NUP155,
GPHRB, POLA1, WDR46, POLE2, FANCA, EEF1E1, HNRNPAB, AHCY, SLC29A1, SRR, RFC3, MCM10, RPA2, TMEM14C, POGK, MREG, DLC1, TFDP3, DHX9, GCSH, COA4, SPATS2L, NOLC1, EIF3B, NOAZFP,
CDCA3, MBD3, ANP32E, AIMP1, PUS7, MGST2, TMEM109, ERG28, ECI1, AVEN, PAGR1, UNG, BAZ1A, LRP8, RNF167, OVOL2, H4C8, PRIM1, PMS1, TK1, RIPPLY3, FHL1, IARS1, PEG10, NREP,
JPT1, ELAC2, TTI1, ACOT7, CISH, GTSE1, CAP2, NCAPH2, HNRNPR, CCN5, TCOF1, FIBP, FTSJ1, RNASEH1, CNOT9, EI24, WDR74, PDSS1, HJURP, SMPD4, TUBA3C, NOP56, GLS2, CHSY1, TELO2,
CCNH, RAMP1, LRRC59, CCL2, SMC2, ZMYM1, KIF15, MRPL4, MCM4, TMA16, DTNA, PSRC1, PEX11A, H4C4, MYBL1, HSP90AB3P, SRPK1, BOP1, AARS1, CCDC86, FOXD1, GFRA1, DDX56, SULT2B1, RPRD1A,
RBBP7, MPPED2, MICAL2, CFAP20, LARP1, NT5C2, CTR9, PITPNC1, DLGAP5, PABPC4, DCK, NOL6, MCM7, EXOSC9, NARS2, TUBA3D, ALG3, ADCY3, PSAT1, TMCC1, NUP93, PTTG2, SIPA1L1, NHERF1, PMCH,
MIS18BP1, PAM16, DNAJC12, SMS, POLR3B, DNAJC10, FH, ALG6, HIRIP3, TTF1, ZFX, DNPH1, SLC1A4, PNN, GEM, AMFR, KHK, SHQ1, H1-10, TIMCC, PNO1, RAD54L, PMAIP1, EIF2S3B, TMEM126B,
ZNF99, KATNA1, MXD3, NAA50, LCMT2, F5, PPAN, ATG3, SLBP, TUBA1B, UXT, E2F8, OLFML2A, XRCC3, TENT5C, WEE1, KIF23, PSMG1, SYNCRIP, SVIL, MRPL46, NUP42, NMT1, PRLR, AIMP2,
EPB41L3, IFNAR2, SP3, LMNB2, SLC26A2, LYRM4, NPM3, DYRK4, HMGA1, KIFC1, E2F1, NDUFAF4, LSM2, RFC1, METTL4, PRORP, NOP2, WDR77, HOXC6, PISD, PA2G4, NFATC2IP, CYREN, ACOT13, CBFB,
SEPHS1, GGCT, RHBDF2, CDC45, SPDL1, RRM1, RAB31, NUP85, NBN, CENPF, CCT5, TCERG1, IMPDH2, M6PR, IPO4, REEP4, PTBP3, OLFM1, PFKP, FARSA, BIN3, POLR1E, KRR1, LSM3, SYNE2,
EIF5A, SNRPA, DIMT1, R3HDM1, CHAF1A, RAD54B, GCA, UBE2A, IPO5, ORC6, OSTF1, NKRF, PIP4K2A, GAB4, AP1B1, GLE1, CSTF3, EIF1AY, SUZ12, GGA2, PIR, LUC7L2, SCPEP1, BUB1B, PRKDC,
UTP25, SAC3D1, CTNNAL1, KCNK1, EIF4E, ITCH, SOX3, METTL1, CEPT1, ANXA9, FKBPL, PUS1, CSTF2T, IRAK1, TUBGCP4, YARS1, MTRR, IDH3A, PTCD3, GCH1, CD44, BUD23, IGFBP4, DSCC1, RTCA,
RPA1, ELOVL6, PCP4, GPN2, SNRPC, MPZL1, NAT1, TUBB6, MIS12, ERLIN1, TENT4A, MCM3, ANKHD1, TFF3, PRKD3, TOR3A, UGT2B15, DHTKD1, LRPPRC, SNX10, COLGALT1, TSC22D2, NMU, RBMX, CCND3,
ALDOC, ODC1, MRTO4, SNRPF, CCT6A, CENPA, SLC7A8, ORC2, HEY2, SENP3, PMCHL1, NCAPD3, SHMT2, HMGN2, TMED5, KLHL7, BUB1, DHFR2, DERA, RAE1, RAD21, TTK, ISYNA1, TIPARP, EXOSC5,
NAA38, XRCC6, SKP2, SNRNP40, COG8, PDZK1, LCP1, MAK16, SART3, POLR3K, TTF2, PDIA6, MTUS1, MRPS2, FAM111A, CENPE, XPOT, SLC5A3, NOC3L, HADH, RNF24, BORA, MAD2L1, CIAO1, HSPA9,
HEATR1, SGK1, UBIAD1, WDR3, MED28, RSRC1, SLC1A1, RAP1GDS1, PGRMC1, TAF1D, PHB1, YEATS4, PKMYT1, SERPINA1, SLC1A5, AMMECR1, FUT4, MED13L, KIF4A, PPP2R5C, SORD, DIO1, AKAP1, CXCL12, H4C16,
ENTR1, THOC6, GEMIN6, UGT2B4, NR2F2, SIAH2, MLEC, APOOL, AP1S2, CKAP5, MECR, TSPAN5, TFAP2C, CPOX, MRPL13, MACF1, DLAT, ADCY9, APOBEC3F, HOXC11, PCYOX1L, ACD, TRMT5, WNK1, H4C11,
PDCD11, DDX10, NRCAM, H4C12, LIAS, H4C6, SACS, QTRT2, RLN2, ATP13A3, PAXBP1, BARD1, MORC4, DARS1, PIMREG, SLC47A1, SLC25A15, GINS3, BRIX1, RPAP3, PFDN2, STARD7, LDHA, PBK, SLC25A10,
IGSF1, MSH2, CDCA4, SLCO4A1, MRPS11, CUTC, HOXC5, CXCL3, YAF2, HSPA14, EFCAB11, STMN1, DNA2, TEX30, ECT2, RECQL, MSMB, TMEM70, TIMELESS, ZNF729, SUV39H1, GPN3, DYNLT3, CDKN1B, EMC7,
GLB1L2, DONSON, NSMAF, YBX1, FANCI, CEBPG, PTTG3P, SNX24, THG1L, PARPBP, CDKN3, CHPT1, SEMA3B, AIDA, KIF14, FOXM1, GLRX2, AHSA1, RRP1, PTGES2, HSD17B12, NOL11, POLR2D, CENPU, PTGES3,
INTS7, DCLRE1C, PRNP, KIF11, CD320, REXO5, MYB, TMEM164, TBX2, DEPDC1, DR1, MRPL39, MRPL23, KCTD9, MRPL17, RAI14, BLVRB, NUP188, NUP107, TPR, NHP2, VRK2, SNRNP25, SLC27A5, NRIP1,
TSR1, DIAPH1, NXT1, UGDH, NETO2, GAD1, SLC16A1, PARP2, RPS6KA3, UGT2B17, C1QBP, IPO9, USP10, APOBEC3G, POC1B, DSG2, HOMER2, SLC7A1, IQCB1, SYBU, DTL, NME2, NUDT15, PROCR, WFS1,
ASCL1, H4C9, ILF3, UTP14A, FXN, MELK, MRPS10, SLC22A5, EMC6, LMNB1, EXOSC8, ERP44, DCTPP1, ALG8, ADHFE1, DDX3X, ELL2, BLMH, MIS18A, SNRPGP15, SSX2IP, PSMC3, MRPL40, SSR1, EBP,
GTPBP8, RAB27A, TUBB4B, CLN6, THOC5, LYRM1, FOS, GLUL, ADSL, PDCD5, TFF1, EIF2S2, CHAF1B, DDX12P, POLR2H, CCNE2, PAK1IP1, ZBED4, VARS1, NUP54, PDZK1P1, RLN1, CACYBP, APOBEC3B, TRIP13,
LARGE1, NIF3L1, GART, ADORA1, NOP16, PMCHL2, CHEK1, PCNT, FKBP11, RPE, WBP11, OLFML3, CARD10, CCT8, RNFT1, NOL7, HSPH1, MCM2, RAN, IMPA2, C8orf44-SGK3, NUP98, PSMC3IP, EIF5AL1, TXNDC5,
CENPQ, ANAPC1, DHFR, NMD3, CPSF6, PSMA2, STAT6, FOXK2, METTL3, NAB2, GAR1, HSPE1, SDF2L1, TWSG1, TRIT1, TIMM8A, TMEM33, ZNF880, NSD2, NEIL3, ATP5MC3, MRPL16, CPNE3, CEP85, TMPRSS3,
SEMA3C, H4C1, PREB, NUP210, SMCHD1, GGH, SLC7A5, YWHAH, MSH6, HOXC8, GNA13, CCNA2, CHST8, OXR1, NAP1L1, MRPS16, ORC5, DNAJB9, MYCBP, CIT, PCNA, MOCOS, NQO2, SGK3, SLC25A32,
RRP8, HSPD1, MICA, CCNB1, PIM2, CORO1C, KIF2A, H4C5, OPN3, JAK1, H2AZ2, TENT5A, WDHD1, ZNF593, CA2, ELOVL2, RRM2, DESI1, NUP37, MTHFD2, COA7, POLE3, NFIC, LSM7, CELSR2,
MAPRE1, MRPL11, ZFAND1, CENPB, MTHFD1, IFITM1, DDAH1, KHSRP, CKLF, ASPM, ABHD5, CCL20, PSMB10, WDR76, SLC39A14, CCNB1IP1, MRPS30, CAD, SUPT16H, ATR, SRP72, TPD52L1, B4GALT2, ELOVL5, ABCE1,
FAM216A, NABP2, RAD1, CHCHD2P9, NCAPG, SS18L2, TMED2, FLNB, REEP1, SHCBP1, MAPT, TOPBP1, SSRP1, CSNK2A1, ASS1, HOXC10, ACP1, E2F3, TRA2B, TTLL5, ITGAE, HSP90AB1, NDC80, UTP11, MRPS27,
MAGT1, TEX10, SCARB1, AFF1, HELLS, TSN, GMPS, DPY19L1, XRCC5, BOLA2B, NDC1, RHOBTB3, RECQL4, ME2, RBM15, HIPK2, ADCK2, ACTL6A, RAD51AP1, CXCL10, SAP30, MLH1, PLOD2, KAT2A, COTL1,
UCHL5, ABCG2, STIL, EXOG, MPC2, TSPAN4, UBE2M, ABCD3, IL6ST, DCTN5, POGLUT1, CTPS2, SPCS3, PCK2, NUP205, UGT2B28, SFT2D2, FKBP4, MSTO1, STC2, MYL6B, PRPS2, DSCAM, CKS1B, NTAQ1,
HNRNPA3, NAE1, CDC27, HMBS, MGP, TDP1, UPF3B, MRPL57, GMDS, ZWILCH, AREG, PSMD11, RCC1, NPRL3, ATP1B1, MBD4, CCNF, UGT2B10, HACD2, P4HA2, HSP90B1, EIF2S3, GNL3L, SRM, PBX3,
PPIB, NOL8, OGFOD1, GPHN, TOMM70, UCHL3, CISD1, DCPS, MDC1, FN1, POP1, ZNF208, PARP1, STK24, SLC39A6, NUP88, LRRC40, TMEM14B, PDS5A, H4C3, PPAT, GAB2, CSK, B3GALNT1, MRE11,
MRPL35, HSPA4L, MYO19, GRK6, SLC39A8, MZT2A, NME2P1, IVNS1ABP, POLR3E, SNRPA1, TFDP1, WTAP, RAPGEFL1, POLR1C, RNASEH2A, ANP32B, SOD2, ABHD2, SUB1, RFC4, SRSF3, NAA16, IFRD2, FASTKD3, PRKACB,
EIF4EBP1, BLM, NOTCH2, TRAP1, CDK2, PLAGL1, IFITM3, SNCA, HIGD1A, EED, ESPL1, SLC30A1, DESI2, MYOF, DDX11L8, CPAP, ZNHIT6, GREB1, RFWD3, TFRC, KLK11, PLA2G12A, CALCR, UCK2, COMMD4,
SGPP1, NMRK1, CYB5A, RSL1D1, RAB5IF, PTTG1, NEK2, EZH2, MCM5, ACAT2, XRCC4, BFSP2, GALE, NUP160, HNRNPH3, RESF1, CRELD2, HSPA4, AMD1, PTGES, AGPAT5, SNRPD1, CCT2, PASK, GAL,
FANCL, MPC1, VKORC1, TUBA1C, DDB2, MZT2B, SMPDL3B, TFAM, IGF1R, PUDP, MRPL19, PRKRA, ASF1B, SLC10A3, AP2B1, PIH1D1, FADS1, MGAT2, MEST, DTYMK, PCDH7, MKI67, PCM1, NIP7, SRSF10,
PPP2R1B, ELP5, KCNK5, SERPINA3, RUVBL1, NRGN, SPC25, POLR1D, PGAM1, MEPCE, TUBA4A, DHCR7, RBFA, KIF20A, H4C2, EID1, JUND, U2SURP, EMC1, PRMT5, POLQ, DKC1, UGT2B11, NASP, LIMD1,
APOBEC3H, SUSD4, RPEL1, LBR, FAS, TOMM40, NIPA2, HSP90B2P, FJX1, AUNIP, CXCL2, CTPS1, ATAD3C, SERBP1, ANKHD1-EIF4EBP3, GMNN, KIF18A, CENPI, FKBP5, CDC25C, LSM6, PODXL, DBF4, PHGDH, HAUS7,
ILF2, GABPB1, DPAGT1, HBS1L, ORC1, RGS10, JAK2, YWHAE, ARHGAP19, HS3ST3A1, CEBPB, PEX3, FDXR, MINDY1, SLC39A4, CADM1, EIF2S1, SRPRB, DDX54, RAD50, PLK4, UMPS, PGR, F12, AURKA,
MICB, WDR12, SIVA1, KIF4B, KPNA3, PLEK2, POLR2G, PSMD12, UBE2S, GPRC5A, STAG1, UBE2C, EMC8, EXO1, AK4, TPX2, PLK1, TPBG, EPRS1, CSTF2, RGS3, DDX39A, NFKB1, PUM3, MTO1,
PSMB3, GTPBP4, IMP4, SET, H4C15, RANBP1, PTPRG, AOX1, RPIA, STT3A, ATP6V0A2, TIMM9, RUVBL2, RBL1, GPHRA, IP6K1, CDT1, TRMU, NUDT21, TMEM38B, PRP4K, PPAN-P2RY11, TRAF3IP2, ADD3, SSB,
TAF9, TMX1, EPS15L1, RET, BRCA1, HDDC2, H2AX, NUDC, UTP20, TMEM123, PHF10, CCNB2, GEMIN4, DEPTOR, ATP1B3, AK4P3, CXCL1, PAPSS2, MRPS12, DNAJA1, TARS1, LSM5, ATAD3B, NCAPD2, POLE,
CHCHD2, ACTR2, HNRNPU, SF3B3, INSIG1, COQ2, FOXC1, DHRS2, NAA10, ASNS, MAMLD1, IPO7, SCD, RPL39L, NME1-NME2, FCMR, CDK1, EXT2, KLF4, BIRC5, RFC5, DDX21, MTA1, NEMP1, H1-0,
LSG1, SMC6, UGT2B7, MCM6, USP1, ABCF2, PDIA4, NAA15, GSTO1, CDC123, MTERF3, ATAD3A, CLCC1, HAX1, GINS2, COPS3, HSPA2, DARS2, ZW10, EIF5B, FBXW11, HAUS4, RMI1, LHFPL6, SLC25A24,
KNTC1, PTDSS1, PHTF1, ISOC1, MRM2, MCUB, CKAP2, CSE1L, DPH2, TP53, CDC25B, DNAJC2, TCP1, NAGA, AGFG1, HMGCS1, GRPEL1, SNX5, PLCB1, SMC4, SETSIP, MOCS2, PSME3, ATP5MC1, AIFM1,
SAXO6, NOC2L, SLC19A2, PGAM4, PTRH2, CDC7, ISG20L2, EXOSC2, ALDH3A2, RAD51, EBNA1BP2, TMEM97, TUBB, OXCT1, ZNF91, FBXO5, TMEM147, NLE1, PRSS23, ZDHHC6, CBX3, NOP14, TBC1D31, POLR1G, RACGAP1,
RRP15, PTP4A1, CDCA8, KIF2C, HAT1, SPTSSA, FEN1, ERCC6L, CHEK2, NAV2, GBE1, LRIG1, CEP57, KIAA0586, MRPL18, CCDC88C, FASTKD4, ISOC2, BCS1L, H4C14, GNL3, MPPE1, OGFOD3, GLA, ORC3,
NOL9, FDFT1, ETF1, POLA2, FXYD3, TMPO, HMGCR, H4C13, CTSD, RAD23A, TACC3, FARP1, TGIF2, CHRNA5, PTMA, EFHD2, TBC1D1, MRPL3, MTDH, SFMBT1, MYBL2, CANX, GNA14, GRHL2, TUBG1,
KLF10, UTP14C, DDX47, TAF5, POP5, HMMR, KIF22, FUBP1, CITED2, AGMAT, RAD51C, ADAM15, CKS2, MRM3, SMC3, CA8, BRCA2, APIP, SPA17, PRC1, CYP26B1, KARS1, EIF3M, TOE1, POLD3,
CENPN, NMB, EIF2B3, ACYP1, PRDX4, PLPP3, MRPL22, MANF, RIPK2, PIGK, HOOK1, BTG3, PAXIP1, BRCC3, PLAAT3, SLC19A1, THOP1, ASPH, SNRPD2, PLP2, CENPM, CLPB, PRDX6, HSPA13, NUP43,
SRRM1, GINS1, PPIF, MCFD2, MBNL1, YBX2, NUP62, PSME2, PPRC1, SERPINB6, RABEP1, LIG1, NENF, RFC2, CMC4, EGR3, ENOPH1, AK2, PTEN, HMGB2, TROAP, PPP3CA, CDC25A, FBL, ISG20,
TMEM14DP, SNRPG, RBBP8, HSP90AA1, NCAPG2, TIAM1, SUMF2, GOT2, SRSF1, TFF2, PABPN1, ZWINT, RPP40, NCAPH, TMEM14EP, CEP135, FANCG, SPAG5, NUP50, TMX4, CEP43, DDX11, RNF6, CTSC, NAT10,
HPSE, CDC20, MOB1A, TLCD3A

Gene set: PMC3225231-1752-0509-5-138-S1.XLS-Late 0 05 Up Probes Ann txt-Gene
Study: PMC3225231
